Organism: Mus musculus
Source: RegNetwork

Targets (1):
- Cdx2 (caudal type homeobox 2)

Regulator: Eomes (eomesodermin)
